Relations of Homo sapiens PARD6B in curated interaction databases, through Pathway Commons

PARD6B interacts with ADRM1 (BioGRID) [PMID 35831314]; AGGF1 (IntAct/BioGRID) [PMID 26496610]; AGPS (IntAct/BioGRID) [PMID 26496610]; ANPEP (BioGRID) [PMID 34709727]; APP (BioGRID) [PMID 21832049]; ARAP3 (BioGRID) [PMID 17314030]; ARL10 (IntAct/BioGRID) [PMID 26186194, 28514442, 33961781]; ATAD3C (BioGRID) [PMID 26186194]; AVL9 (IntAct/BioGRID) [PMID 26496610]; BANP (IntAct/BioGRID) [PMID 32296183]; CAPZB (BioGRID) [PMID 35831314]; CARM1 (BioGRID) [PMID 35831314]; CCNK (IntAct/BioGRID) [PMID 26496610]; CDC42 (BIND/IntAct/BioGRID/HPRD) [PMID 10934474, 11260256, 14676191, 20936779, 23439680, 25416956 and 2 more]; CDCA3 (IntAct/BioGRID) [PMID 26496610]; CDCA4 (IntAct/BioGRID) [PMID 32296183]; CEP76 (IntAct/BioGRID) [PMID 25416956, 32296183]; CFTR (IntAct) [PMID 36012204]; CLPTM1 (IntAct/BioGRID) [PMID 26496610]; CRB3 (BioGRID) [PMID 23439680]; DLGAP4 (IntAct/BioGRID) [PMID 26496610]; DMBT1 (IntAct/BioGRID) [PMID 14676191]; DPP4 (BioGRID) [PMID 34709727]; DR1 (IntAct/BioGRID) [PMID 26496610]; DYNC1H1 (BioGRID) [PMID 35831314].
PARD6B interacts with EEFSEC (IntAct/BioGRID) [PMID 26496610]; EIF3A (BioGRID) [PMID 35831314]; EME1 (IntAct/BioGRID) [PMID 26496610]; EPB41L4B (IntAct/BioGRID) [PMID 26496610]; ESR1 (IntAct/BioGRID) [PMID 31527615]; ESR2 (BioGRID) [PMID 29509190]; FOXM1 (IntAct/BioGRID) [PMID 26496610]; FRMD6 (IntAct/BioGRID) [PMID 32296183]; GFRA1 (BioGRID) [PMID 35831314]; GMCL1 (IntAct/BioGRID) [PMID 25416956, 32296183]; GNS (IntAct/BioGRID) [PMID 26496610, 35831314]; GOLGA2 (IntAct/BioGRID) [PMID 25416956]; GOLIM4 (IntAct/BioGRID) [PMID 26496610]; HECTD3 (IntAct/BioGRID) [PMID 26186194, 28514442, 33961781]; HNRNPA1 (IntAct/BioGRID) [PMID 26496610]; HNRNPF (BioGRID) [PMID 35831314]; HNRNPL (BioGRID) [PMID 35831314]; HSF2BP (IntAct/BioGRID) [PMID 32296183]; HSPA8 (BioGRID) [PMID 35831314]; HSPH1 (BioGRID) [PMID 35831314]; HTRA1 (HPRD) [PMID 15101818]; IARS2 (IntAct/BioGRID) [PMID 26496610]; ICAM5 (IntAct/BioGRID) [PMID 26496610]; IFT22 (IntAct/BioGRID) [PMID 26496610]; INPP5B (IntAct/BioGRID) [PMID 26496610].
PARD6B interacts with IPO5 (BioGRID) [PMID 35831314]; IQGAP1 (BioGRID) [PMID 35831314]; KBTBD6 (BioGRID) [PMID 26186194]; KBTBD7 (IntAct/BioGRID) [PMID 26186194, 28514442, 33961781]; KCNJ2 (IntAct) [PMID 32541000]; KIAA2013 (IntAct/BioGRID) [PMID 26496610]; KIF5B (BioGRID) [PMID 35831314]; KIFC1 (IntAct/BioGRID) [PMID 26496610]; KLC1 (BioGRID) [PMID 35831314]; LAMP1 (BioGRID) [PMID 34079125]; LLGL1 (IntAct/BioGRID) [PMID 14676191, 24366813, 26186194, 26496610, 28514442, 33961781 and 1 more]; LLGL2 (IntAct/BioGRID) [PMID 14676191, 20360068, 24366813, 26186194, 26496610, 28514442 and 2 more]; LRCH3 (IntAct/BioGRID) [PMID 26496610]; LTN1 (IntAct/BioGRID) [PMID 26496610]; MAGOHB (IntAct/BioGRID) [PMID 32296183]; MAP4 (BioGRID) [PMID 35831314]; MCM3 (BioGRID) [PMID 35831314]; MKNK1 (IntAct/BioGRID) [PMID 26496610]; MRPL55 (IntAct/BioGRID) [PMID 26496610]; MRPS27 (BioGRID) [PMID 35831314]; MSANTD4 (IntAct/BioGRID) [PMID 26496610]; MYO10 (IntAct/BioGRID) [PMID 26496610]; NPM1 (BioGRID) [PMID 23402259]; NUMA1 (BioGRID) [PMID 35831314]; OGT (BioGRID) [PMID 32994395].
PARD6B interacts with OTUB1 (BioGRID) [PMID 35831314]; P4HA1 (IntAct/BioGRID) [PMID 26496610]; PALS1 (HPRD) [PMID 12545177]; PARD3 (BIND/IntAct/BioGRID/HPRD) [PMID 12459187, 14676191, 26186194, 26496610, 28514442, 33961781 and 2 more]; PARD3B (HPRD) [PMID 12234671]; PARD6A (IntAct/BioGRID/HPRD) [PMID 14676191, 26496610]; PARD6G (IntAct/BioGRID) [PMID 14676191, 33961781]; PDF (IntAct/BioGRID) [PMID 26496610]; PDHA1 (BioGRID) [PMID 35831314]; PDRG1 (HPRD) [PMID 14676191]; PHKA1 (IntAct/BioGRID) [PMID 26496610]; PIH1D1 (HPRD) [PMID 14676191]; PKHD1 (BioGRID/HPRD) [PMID 12459187, 14676191, 26186194, 26496610, 28514442, 33961781 and 2 more]; PLPBP (IntAct/BioGRID) [PMID 26496610]; PNMA1 (IntAct/HPRD) [PMID 14676191]; PPP1CA (IntAct/BioGRID) [PMID 26496610]; PRKCG (HPRD) [PMID 14676191]; PRKCI (BIND/IntAct/BioGRID/HPRD) [PMID 11260256, 14676191, 23439680, 23718855, 25416956, 26186194 and 7 more]; PRKCZ (IntAct/BioGRID/HPRD) [PMID 11260256, 12887891, 14676191, 25852190, 26186194, 27107012 and 6 more]; PRKN (BioGRID) [PMID 35256949, 35509820]; PSMA1 (BioGRID) [PMID 35831314]; PSMB6 (BioGRID) [PMID 35831314]; PSMB7 (BioGRID) [PMID 35831314]; PSMD1 (BioGRID) [PMID 35831314]; PSMD10 (BioGRID) [PMID 35831314].
PARD6B interacts with PSMD5 (IntAct/BioGRID) [PMID 26496610]; PTPN14 (IntAct/BioGRID) [PMID 26186194, 28514442, 33961781]; PTPN21 (IntAct/BioGRID) [PMID 26186194, 28514442, 33961781]; PTPRA (BioGRID) [PMID 32062451]; RAC1 (IntAct/BioGRID/HPRD) [PMID 11260256, 31871319]; RAC3 (IntAct/BioGRID) [PMID 31871319, 32296183]; RAF1 (BioGRID) [PMID 36244648]; RARA (BioGRID) [PMID 23402259]; RASSF3 (IntAct/BioGRID) [PMID 32296183]; RASSF8 (IntAct/BioGRID) [PMID 26186194, 26496610]; RBM10 (IntAct/BioGRID) [PMID 26496610]; RECQL5 (IntAct/BioGRID) [PMID 26496610]; RHOF (BioGRID) [PMID 31871319]; RHOG (BioGRID) [PMID 31871319]; RHOJ (IntAct/BioGRID) [PMID 25416956, 26186194, 28514442, 31871319, 32296183, 33961781]; RHOQ (IntAct/BioGRID/HPRD) [PMID 10934474, 11162552, 32296183]; RHOV (BioGRID) [PMID 31871319]; RND3 (BioGRID) [PMID 31871319]; RNF170 (IntAct/BioGRID) [PMID 26496610]; ROBO1 (IntAct/BioGRID) [PMID 26496610]; ROBO2 (IntAct/BioGRID) [PMID 26496610]; RPAP3 (HPRD) [PMID 14676191]; RUVBL2 (BioGRID) [PMID 35831314]; SEC23IP (BioGRID) [PMID 35831314]; SF1 (IntAct/BioGRID) [PMID 26496610].
PARD6B interacts with SIAH1 (IntAct/BioGRID) [PMID 27107012]; SLF1 (IntAct/BioGRID) [PMID 26496610]; SUGT1 (HPRD) [PMID 14676191]; TAF6 (BioGRID) [PMID 35831314]; TMEM92 (IntAct/BioGRID) [PMID 26496610]; TP53BP2 (IntAct/BioGRID) [PMID 26496610]; TRIB3 (IntAct/BioGRID) [PMID 32296183]; TRIM28 (BioGRID) [PMID 35831314]; TRIM35 (IntAct/BioGRID) [PMID 32296183]; TSC1 (HPRD) [PMID 14676191]; TSNAX (BioGRID) [PMID 35831314]; UBR2 (IntAct/BioGRID) [PMID 26496610]; VPS28 (IntAct/BioGRID) [PMID 26496610]; WDR83 (BioGRID) [PMID 23439680]; WWC1 (IntAct/BioGRID) [PMID 26186194, 28514442, 33961781]; YWHAB (HPRD) [PMID 14676191]; YWHAE (BioGRID) [PMID 35271311, 35831314]; YWHAG (BioGRID) [PMID 35831314]; YWHAH (IntAct/BioGRID/HPRD) [PMID 14676191, 26496610]; YWHAQ (IntAct/BioGRID) [PMID 26496610]; YWHAZ (BioGRID/HPRD) [PMID 14676191, 35271311]; ZSCAN4 (IntAct/BioGRID) [PMID 32296183]; ZZEF1 (IntAct/BioGRID) [PMID 26186194, 28514442, 33961781].
PARD6B is in a complex with CDC42 (CORUM) [PMID 12606577]; LLGL1 (CORUM) [PMID 12725730]; LLGL2 (CORUM) [PMID 12725730]; PARD3 (IntAct/CORUM) [PMID 12725730, 14681455, 18005931]; PRKCI (IntAct/CORUM) [PMID 12725730, 14681455, 18005931]; PRKCZ (IntAct) [PMID 14681455, 18005931].